NR2E3 (Homo sapiens): relations recorded in MSigDB transcription factor motif sets

NR2E3 has its expression controlled by LHX3; MEIS1; VSX1.